# PMC9061815-41422 2022 635 MOESM8 ESM.pdf-7-AURKA AURKA

Organism: Homo sapiens
Source: Enrichr library Rummagene kinases
Set type: gene sets mined from supplementary tables of open-access papers
Resource: https://rummagene.com/

Genes (55):
COMMD4, HNRNPA3, GPM6B, RBBP7, MZT1, TMBIM6, LSM5, KIF4B, EEF1B2, RNASEH2B, PTMA, ANP32CP, HDGF, SH3BGRL, TAGLN2, KIF4A, CENPM, HMGN5, NUP37, RORB, OLIG2, PDIA6, CDC45, FZD8, PRDX4,
RPL12, GTSE1, JPT2, TOMM5, ITGB8, PLIN3, MIS18A, STAG2, E2F1, PMAIP1, S100A6, JAM2, H2BC5, MCM5, PA2G4, ANP32A, OLIG1, RPL22L1, PSMG1, CD99, FBLN1, TMEM97, ATP1A2, TXNDC12, FZD2,
CRYGD, RANBP1, BTG3, SALL1, ARL6IP6

Study: PMC9061815
